BL5506 (UACA)
Homo sapiens, Harmonizome dataset NURSA Protein Complexes

Set type: protein complex
Association: protein-protein complex associations by identification of protein in complex recovered using IP-MS
Measurement: protein complex by immuno-precipitation followed by mass spectrometry

Genes (288):
SMARCA5, RFC4, RUVBL2, TPR, PRPF19, POLR1A, U2AF2, DIAPH3, MIDEAS, PPP6R2, DKC1, PPP1R12C, IMP3, MYL6, DSG1, RPL22, RFC5, RPL35, HNRNPU, ACTB, NUMA1, TUBB4B, RPS20, DDX52, H2AC8,
RPLP2, RPS27A, ENO3, INTS4, EBNA1BP2, XRCC6, SMARCC1, TRIOBP, RBM15, VIM, HSP90AA1, NPM1, CALML5, RPL3, HNRNPA3, CPSF3, CCAR2, TRA2A, PDCD11, SSU72, FIP1L1, ARID2, LCN1, SFPQ, MB21D2,
CPSF2, PFKP, RPL18, SF3B3, TUBA3E, RPL27A, HSPB1, RPL12, CCT4, DSP, RAB1B, RPL14, RIPK1, YBX1, HSPA1B, CSTF2T, CBLL1, IPO4, UACA, EEF1B2P3, WDR33, GTF3C5, EEF1A2, SNRNP40, HNRNPM,
KLHDC10, AKAP12, RPS4Y1, HNRNPA2B1, JUP, PUF60, CAPZA1, DIDO1, SQSTM1, ENO4, GATAD2B, EXOSC10, NOP56, FNDC11, SRP14, CPSF4, SF3A1, IARS1, CRBN, ILF2, POLR1G, LTF, HP1BP3, DNAJA1, MKI67,
SP1, PABPC1, YWHAB, SNRPE, NUDT21, CUX1, DDX21, RPS23, PRPF6, DDX23, ENO1, MTREX, RPL29, NOP2, DDX17, PCBP2, LMNA, TCP1, YWHAG, ISY1, PCBP1, PPP1R12A, SART1, MAN2A2, WTAP,
TRA2B, CSTF3, WIZ, RARS1, DDX50, CHRAC1, ALYREF, HSP90AB1, RPL9, CHTOP, H1-3, PPIA, LDHB, SYNCRIP, DDB1, YWHAZ, RPL10, S100A9, H4C16, NUCLEOLIN, CCT6A, CUL4A, SMC1A, POLR1C, H2BC10,
PCNA, ASF1B, ANXA2, RPL10A, HNRNPC, DDX46, SYMPK, EPRS1, PRDX2, HSPA8, ZC3H13, RPS18, ELOB, RPS9, FRYL, RPLP1, FEN1, YBX3, PRPF4, MATR3, TCOF1, SRSF1, TRIM21, QSER1, GAR1,
HNRNPA1, HOMER3, RPRD2, SRRT, CSTA, TUBA1B, RPL27, SNRPD3, SMARCA4, NCKAP5L, GTF2I, PABPC4, RPL13A, RFC2, CDC5L, HSPD1, HSPA1L, POLDIP3, DHX15, DLST, HSPA5, PBRM1, BAZ1B, TUBB6, ACTL6A,
USP39, YWHAQ, CCT8, HNRNPUL2, AZGP1, TBL3, PCMT1, CDSN, HNRNPR, RBM25, RPL11, TUBB, DHX9, CDK12, RUVBL1, EEF1A1, NDRG1, EIF4A3, TUBAL3, RPS8, RPS7, TOP2A, SCAF11, CUL2, RFC1,
MDC1, SMARCC2, PSMB1, TOP1, LRRC38, CPSF1, RPL7A, VIRMA, TRIP12, CSTF1, DDX5, ACTC1, FRY, HSPA6, MAT2A, HSP90B1, PSMB3, CSTF2, ALDOA, TARDBP, RPL19, SF3B2, SRSF7, P4HB, RBM39,
PCMTD1, LUC7L2, ACIN1, RIF1, MAT2B, SNRNP200, P4HA1, MTA2, LYZ, RAVER1, RPS3, HNRNPH2, GAPDH, PRPF8, RPL13, EFTUD2, HNRNPUL1, PKM, TOP2B, CPSF6, SMARCE1, HNRNPK, EIF2S1, MYO18A, NHP2,
ASF1A, ELOC, PRKDC, DLAT, RPL31, RBMXL1, HSPA4, RPS14, RPS16, RPS13, TKT, AIMP2, RPL21
